# transitional cell carcinoma

Organism: Mus musculus
Source: Rat Genome Database disease ontology annotations
Evidence codes: EXP inferred from experiment; IDA direct assay; IEP expression pattern; ISO sequence orthology

A carcinoma that derives from transitional epithelial cells.

Genes annotated directly (121):
- Ambp (alpha 1 microglobulin/bikunin precursor): ISO from CTD PMID:14644129
- Angpt1 (angiopoietin 1): disease progression, ISO PMID:15517881
- Angpt2 (angiopoietin 2): disease progression, ISO PMID:15705099
- Anxa1 (annexin A1): severity, ISO PMID:17994624
- Apaf1 (apoptotic peptidase activating factor 1): ISO from CTD PMID:17133271
- Apc (APC, WNT signaling pathway regulator): ISO PMID:21599969
- Apoa1 (apolipoprotein A-I): ISO PMID:19399409 | severity, ISO PMID:21496341
- Areg (amphiregulin): ISO PMID:16469638
- Arid1a (AT-rich interaction domain 1A): ISO from CTD PMID:21822268
- Atm (ataxia telangiectasia mutated): ISO from ClinVar PMID:10397742
- Bcl2 (B cell leukemia/lymphoma 2): ISO PMID:18047955
- Bcl2l1 (BCL2-like 1): ISO PMID:18047955
- Birc5 (baculoviral IAP repeat-containing 5): ISO PMID:17559031; ISO PMID:18172282 | disease progression, ISO PMID:17828507
- Braf (B-Raf proto-oncogene, serine/threonine kinase): ISO from OMIA PMID:15112777
- Brd4 (bromodomain containing 4): disease progression, ISO PMID:25120803
- Bsg (basigin): disease progression, ISO PMID:17671123
- Ca9 (carbonic anhydrase 9): disease progression, ISO PMID:15069539
- Casp3 (caspase 3): ISO PMID:18172282
- Cav1 (caveolin 1, caveolae protein): disease progression, ISO PMID:16328005
- Cbx7 (chromobox 7): severity, ISO PMID:18984978
- Ccnd1 (cyclin D1): IEP PMID:16896691; ISO from CTD PMID:12151359
- Ccnd2 (cyclin D2): IDA PMID:17017434
- Cd44 (CD44 antigen): ISO PMID:10022688
- Cd82 (CD82 antigen): ISO PMID:17393117
- Cd9 (CD9 antigen): disease progression, ISO PMID:17393117
- Cdk1 (cyclin dependent kinase 1): severity, ISO PMID:18245534
- Cdk4 (cyclin dependent kinase 4): disease progression, ISO PMID:15161057
- Cdkn1a (cyclin dependent kinase inhibitor 1A): ISO from CTD PMID:12151359
- Cdkn1b (cyclin dependent kinase inhibitor 1B): disease progression, ISO PMID:10886076
- Cdkn2a (cyclin dependent kinase inhibitor 2A): disease progression, ISO PMID:16316628
- Cdkn2b (cyclin dependent kinase inhibitor 2B): ISO PMID:11720438
- Chd6 (chromodomain helicase DNA binding protein 6): ISO from CTD PMID:21822268
- Crebbp (CREB binding protein): ISO from CTD PMID:21822268
- Csf3 (colony stimulating factor 3 (granulocyte)): ISO from CTD PMID:7525883
- Ctnna1 (catenin alpha 1): ISO PMID:16426728
- Ctnnb1 (catenin beta 1): disease progression, ISO PMID:16426728; ISO PMID:17363521
- Ctsb (cathepsin B): ISO PMID:15183956
- Ctsh (cathepsin H): ISO PMID:15183956
- Dapk1 (death associated protein kinase 1): ISO from CTD PMID:17133271
- Daxx (Fas death domain-associated protein): ISO PMID:23819605
- Egfr (epidermal growth factor receptor): ISO PMID:16469638; ISO PMID:3499520
- Ep300 (E1A binding protein p300): ISO from CTD PMID:21822268
- Erbb2 (erb-b2 receptor tyrosine kinase 2): ISO PMID:14614020 | severity, ISO PMID:17987577
- Erbb3 (erb-b2 receptor tyrosine kinase 3): ISO PMID:14614020; ISO PMID:16469638
- Erbb4 (erb-b2 receptor tyrosine kinase 4): ISO PMID:14614020; ISO PMID:16469638
- Espl1 (extra spindle pole bodies 1, separase): ISO from CTD PMID:24121792
- Esr2 (estrogen receptor 2 (beta)): ISO from CTD PMID:16700038
- Fas (Fas cell surface death receptor): disease progression, ISO PMID:12470426; ISO PMID:16091761; ISO PMID:16541433
- Fasl (Fas ligand): disease progression, ISO PMID:12470426; ISO PMID:12651606
- Fgf1 (fibroblast growth factor 1): disease progression, ISO PMID:7690426
- Fgf2 (fibroblast growth factor 2): ISO PMID:7549793
- Fgfr2 (fibroblast growth factor receptor 2): ISO PMID:9018118
- Fgfr3 (fibroblast growth factor receptor 3): ISO PMID:11314002; ISO from CTD PMID:24121792
- Ggh (gamma-glutamyl hydrolase): ISO from CTD PMID:19815704
- Gpx1 (glutathione peroxidase 1): ISO from CTD PMID:15247771
- Gstm1 (glutathione S-transferase, mu 1): ISO PMID:9111645 | onset, ISO PMID:18199464
- Gstt1 (glutathione S-transferase, theta 1): ISO PMID:9111645
- H19 (H19, imprinted maternally expressed transcript): ISO PMID:15378645
- Hras (Hras proto-oncogene, GTPase): ISO PMID:19303097; ISO from CTD PMID:3433577
- Hrh2 (histamine receptor H2): ISO from CTD PMID:6224980
- Ifna (interferon alpha complex region): EXP from CTD PMID:2297754
- Ifna2 (interferon alpha 2): ISO from CTD PMID:17172406
- Ifnb1 (interferon beta 1, fibroblast): ISO from CTD PMID:2297754
- Igfbp3 (insulin-like growth factor binding protein 3): ISO from CTD PMID:21347663 | disease progression, ISO PMID:17541304
- Kdm6a (lysine (K)-specific demethylase 6A): ISO from CTD PMID:21822268
- Kdr (kinase insert domain protein receptor): ISO PMID:16515971 | disease progression, ISO PMID:18645275
- Kiss1 (KiSS-1 metastasis-suppressor): ISO PMID:17164231
- Kiss1r (KISS1 receptor): severity, ISO PMID:17164231
- Kmt2a (lysine (K)-specific methyltransferase 2A): ISO from CTD PMID:21822268
- Kmt2c (lysine (K)-specific methyltransferase 2C): ISO from CTD PMID:21822268
- Kras (Kras proto-oncogene, GTPase): ISO PMID:19303097
- Mir100 (microRNA 100): ISO from CTD PMID:30026881
- Mir145a (microRNA 145a): ISO from CTD PMID:30026881
- Mir205 (microRNA 205): ISO from CTD PMID:25586904
- Mir29c (microRNA 29c): ISO from CTD PMID:30026881
- Mir34b (microRNA 34b): ISO from CTD PMID:30026881
- Mir532 (microRNA 532): ISO from CTD PMID:30639441
- Mir99a (microRNA 99a): ISO from CTD PMID:30026881
- Mmp14 (matrix metallopeptidase 14 (membrane-inserted)): ISO PMID:9751409
- Mmp15 (matrix metallopeptidase 15): ISO PMID:9751409
- Mmp2 (matrix metallopeptidase 2): ISO PMID:16901349
- Msh2 (mutS homolog 2): ISO PMID:22883484
- Mthfr (methylenetetrahydrofolate reductase): susceptibility, ISO PMID:21046286
- Nat2 (N-acetyltransferase 2 (arylamine N-acetyltransferase)): susceptibility, ISO PMID:12402313
- Ncor1 (nuclear receptor co-repressor 1): ISO from CTD PMID:21822268
- Nras (Nras proto-oncogene, GTPase): ISO PMID:19303097
- Ogg1 (8-oxoguanine DNA-glycosylase 1): severity, ISO PMID:22110223
- Pabpc1 (poly(A) binding protein, cytoplasmic 1): ISO from CTD PMID:25783786
- Pak1 (p21 (RAC1) activated kinase 1): severity, ISO PMID:18167251
- Phb1 (prohibitin 1): disease progression, ISO PMID:17465217
- Pla2g4a (phospholipase A2, group IVA (cytosolic, calcium-dependent)): ISO PMID:16621493
- Plau (plasminogen activator, urokinase): ISO from CTD PMID:14644129 | severity, ISO PMID:15191676
- Pou5f1 (POU domain, class 5, transcription factor 1): ISO PMID:17205510
- Prom1 (prominin 1): ISO from CTD PMID:32673656
- Ptges (prostaglandin E synthase): ISO PMID:14499677; ISO PMID:16621493
- Ptgs2 (prostaglandin-endoperoxide synthase 2): ISO from CTD PMID:10582676 | disease progression, ISO PMID:18449376
- Rad50 (RAD50 double strand break repair protein): ISO PMID:16288216
- Rassf1 (Ras association (RalGDS/AF-6) domain family member 1): ISO PMID:18480993
- Rel (Rel proto-oncogene, NFKB subunit): ISO PMID:12452071
- Relb (Relb proto-oncogene, NFKB subunit): ISO PMID:12452071
- Sfn (stratifin): disease progression, ISO PMID:16964403
- Skp2 (S-phase kinase-associated protein 2): disease progression, ISO PMID:15351619
- Smad4 (SMAD family member 4): ISO PMID:16859125
- Sox2 (SRY (sex determining region Y)-box 2): disease progression, ISO PMID:22899292
- Spink1 (serine peptidase inhibitor, Kazal type 1): disease progression, ISO PMID:15963628
- Stag2 (STAG2 cohesin complex component): ISO from CTD PMID:24121792
- Tacc3 (transforming, acidic coiled-coil containing protein 3): ISO from CTD PMID:24121792
- Terc (telomerase RNA component): disease progression, ISO PMID:10570439
- Tert (telomerase reverse transcriptase): disease progression, ISO PMID:17961306
- Tff1 (trefoil factor 1): ISO PMID:7965392
- Tfrc (transferrin receptor): disease progression, ISO PMID:9373912
- Timp1 (tissue inhibitor of metalloproteinase 1): ISO PMID:16901349
- Timp2 (tissue inhibitor of metalloproteinase 2): ISO PMID:16901349
- Tnf (tumor necrosis factor): ISO from CTD PMID:3361654
- Trp53 (transformation related protein 53): ISO PMID:18270948; ISO from CTD PMID:22929185
- Trp63 (transformation related protein 63): ISO PMID:18955789
- Trp73 (transformation related protein 73): disease progression, ISO PMID:15492852
- Tymp (thymidine phosphorylase): ISO PMID:15841086
- Vdr (vitamin D (1,25-dihydroxyvitamin D3) receptor): ISO from CTD PMID:16080513
- Xpo5 (exportin 5): severity, ISO PMID:22766726
- Xrcc1 (X-ray repair complementing 1): susceptibility, ISO PMID:18199464

Further genes annotated to more specific terms (3):
- Actl7a (actin-like 7a)
- Birc7 (baculoviral IAP repeat-containing 7)
- Ca2 (carbonic anhydrase 2)

Identifier: DOID:2671
Synonyms: TCC; transitional carcinoma; transitional cell carcinomas; transitional cell tumor; urothelial carcinoma; urothelial cell carcinoma
Parent terms: is a carcinoma; is a Urologic Neoplasms
Child terms with annotated genes: bladder urothelial carcinoma (6)
